Relations of Homo sapiens PURG in curated interaction databases, through Pathway Commons

PURG interacts with ABT1 (BioGRID) [PMID 33961781]; APOBEC3F (BioGRID) [PMID 33961781]; APP (BioGRID) [PMID 21244100]; ASCC2 (BioGRID) [PMID 33961781]; ASCC3 (BioGRID) [PMID 33961781]; ATXN2 (BioGRID) [PMID 33961781]; BMS1 (BioGRID) [PMID 33961781]; BRIX1 (BioGRID) [PMID 33961781]; BUD13 (BioGRID) [PMID 33961781]; C7orf50 (BioGRID) [PMID 33961781]; CASC3 (BioGRID) [PMID 33961781]; CCDC137 (BioGRID) [PMID 33961781]; CDC5L (BioGRID) [PMID 33961781]; CDK12 (BioGRID) [PMID 33961781]; CDK13 (BioGRID) [PMID 33961781]; CDKN2AIP (BioGRID) [PMID 33961781]; CEBPZ (BioGRID) [PMID 33961781]; CELF1 (BioGRID) [PMID 33961781]; CHERP (BioGRID) [PMID 33961781]; CLK2 (BioGRID) [PMID 33961781]; CLK3 (BioGRID) [PMID 33961781]; CPEB4 (BioGRID) [PMID 33961781]; CTCF (BioGRID) [PMID 33961781]; DCAF4 (BioGRID) [PMID 33961781]; DDX21 (BioGRID) [PMID 33961781].
PURG interacts with DDX24 (BioGRID) [PMID 33961781]; DDX27 (BioGRID) [PMID 33961781]; DDX31 (BioGRID) [PMID 33961781]; DDX50 (BioGRID) [PMID 33961781]; DDX54 (BioGRID) [PMID 33961781]; DDX56 (BioGRID) [PMID 33961781]; DHX30 (BioGRID) [PMID 33961781]; DHX36 (BioGRID) [PMID 33961781]; DHX37 (BioGRID) [PMID 33961781]; DHX57 (BioGRID) [PMID 33961781]; DHX8 (BioGRID) [PMID 33961781]; DKC1 (BioGRID) [PMID 33961781]; DSN1 (IntAct/BioGRID) [PMID 24981860]; EBNA1BP2 (BioGRID) [PMID 33961781]; EDC4 (BioGRID) [PMID 33961781]; ELAVL2 (BioGRID) [PMID 33961781]; FAM111A (BioGRID) [PMID 33961781]; FAM120A (BioGRID) [PMID 33961781]; FAM120C (BioGRID) [PMID 33961781]; FTSJ3 (BioGRID) [PMID 33961781]; FYTTD1 (BioGRID) [PMID 33961781]; GAPDHS (BioGRID) [PMID 33961781]; GLYR1 (BioGRID) [PMID 33961781]; GNL2 (BioGRID) [PMID 33961781]; GTPBP10 (BioGRID) [PMID 33961781].
PURG interacts with GTPBP4 (BioGRID) [PMID 33961781]; GZF1 (BioGRID) [PMID 33961781]; H2AC21 (BioGRID) [PMID 33961781]; HELZ (BioGRID) [PMID 33961781]; HELZ2 (BioGRID) [PMID 33961781]; HNF4A (BIND) [PMID 14988562]; HNRNPC (BioGRID) [PMID 33961781]; IGF2BP2 (BioGRID) [PMID 33961781]; IGF2BP3 (BioGRID) [PMID 33961781]; IMP4 (BioGRID) [PMID 33961781]; KIF1B (BioGRID) [PMID 33961781]; KNL1 (BioGRID) [PMID 24981860]; KRI1 (BioGRID) [PMID 33961781]; KRR1 (BioGRID) [PMID 33961781]; LARP1 (BioGRID) [PMID 33961781]; LARP1B (BioGRID) [PMID 33961781]; LARP7 (BioGRID) [PMID 33961781]; LENG8 (BioGRID) [PMID 33961781]; LTV1 (BioGRID) [PMID 33961781]; MAK16 (BioGRID) [PMID 33961781]; MAP3K1 (BioGRID) [PMID 33961781]; MAP7D1 (BioGRID) [PMID 33961781]; METTL17 (BioGRID) [PMID 33961781]; MIS12 (IntAct/BioGRID) [PMID 24981860]; MKRN1 (BioGRID) [PMID 33961781].
PURG interacts with MOV10 (BioGRID) [PMID 33961781]; MRPL45 (BioGRID) [PMID 24981860]; NCL (BioGRID) [PMID 33961781]; NFX1 (BioGRID) [PMID 33961781]; NIP7 (BioGRID) [PMID 33961781]; NKAPD1 (BioGRID) [PMID 33961781]; NKRF (BioGRID) [PMID 33961781]; NKTR (BioGRID) [PMID 33961781]; NLE1 (BioGRID) [PMID 33961781]; NOC2L (BioGRID) [PMID 33961781]; NOC4L (BioGRID) [PMID 33961781]; NOP10 (BioGRID) [PMID 33961781]; NOP14 (BioGRID) [PMID 33961781]; NOP16 (BioGRID) [PMID 33961781]; NOP2 (BioGRID) [PMID 33961781]; NOP53 (BioGRID) [PMID 33961781]; NSA2 (BioGRID) [PMID 33961781]; NVL (BioGRID) [PMID 33961781]; OASL (BioGRID) [PMID 33961781]; PABPC4 (BioGRID) [PMID 33961781]; PABPC4L (BioGRID) [PMID 33961781]; PAIP2B (BioGRID) [PMID 33961781]; PAK1IP1 (BioGRID) [PMID 33961781]; PARN (BioGRID) [PMID 33961781]; PATL1 (BioGRID) [PMID 33961781].
PURG interacts with PDCD11 (BioGRID) [PMID 33961781]; POLRMT (BioGRID) [PMID 33961781]; PPAN (BioGRID) [PMID 33961781]; PRDM15 (BioGRID) [PMID 33961781]; PRKRA (BioGRID) [PMID 33961781]; PRP4K (BioGRID) [PMID 33961781]; PUM1 (BioGRID) [PMID 33961781]; PUM2 (BioGRID) [PMID 33961781]; PUM3 (BioGRID) [PMID 33961781]; PURA (BioGRID) [PMID 33961781]; PURB (BioGRID) [PMID 33961781]; RALY (BioGRID) [PMID 33961781]; RBBP6 (BioGRID) [PMID 33961781]; RBM19 (BioGRID) [PMID 33961781]; RBM28 (BioGRID) [PMID 33961781]; RBM34 (BioGRID) [PMID 33961781]; RBMX2 (BioGRID) [PMID 33961781]; RBMXL1 (BioGRID) [PMID 33961781]; REXO4 (BioGRID) [PMID 33961781]; RNPC3 (BioGRID) [PMID 33961781]; RPF1 (BioGRID) [PMID 33961781]; RPF2 (BioGRID) [PMID 33961781]; RPL18 (BioGRID) [PMID 33961781]; RPL26L1 (BioGRID) [PMID 33961781]; RPL36AL (BioGRID) [PMID 33961781].
PURG interacts with RPL37A (BioGRID) [PMID 33961781]; RPLP0 (BioGRID) [PMID 33961781]; RPS10 (BioGRID) [PMID 33961781]; RPS14 (BioGRID) [PMID 33961781]; RPS15 (BioGRID) [PMID 33961781]; RPS16 (BioGRID) [PMID 33961781]; RPS27A (BioGRID) [PMID 33961781]; RPS3 (BioGRID) [PMID 33961781]; RPS3A (BioGRID) [PMID 33961781]; RPS5 (BioGRID) [PMID 33961781]; RPS6 (BioGRID) [PMID 33961781]; RPS8 (BioGRID) [PMID 33961781]; RPS9 (BioGRID) [PMID 33961781]; RRP12 (BioGRID) [PMID 33961781]; RRP1B (BioGRID) [PMID 33961781]; RRP8 (BioGRID) [PMID 33961781]; RRS1 (BioGRID) [PMID 33961781]; RSBN1 (BioGRID) [PMID 33961781]; RSBN1L (BioGRID) [PMID 33961781]; RSL24D1 (BioGRID) [PMID 33961781]; SCAF1 (BioGRID) [PMID 33961781]; SDAD1 (BioGRID) [PMID 33961781]; SPC24 (BioGRID) [PMID 24981860]; SPTY2D1 (BioGRID) [PMID 33961781]; SREK1 (BioGRID) [PMID 33961781].
PURG interacts with SRP68 (BioGRID) [PMID 33961781]; SRP72 (BioGRID) [PMID 33961781]; SRPK1 (BioGRID) [PMID 33961781]; SRPK2 (BioGRID) [PMID 33961781]; SRRM1 (BioGRID) [PMID 33961781]; SRSF10 (BioGRID) [PMID 33961781]; SRSF5 (BioGRID) [PMID 33961781]; STAU1 (BioGRID) [PMID 33961781]; STAU2 (BioGRID) [PMID 33961781]; STRBP (BioGRID) [PMID 33961781]; SUGP2 (BioGRID) [PMID 33961781]; SURF6 (BioGRID) [PMID 33961781]; SYNCRIP (BioGRID) [PMID 33961781]; TAF1A (BioGRID) [PMID 33961781]; TAF1B (BioGRID) [PMID 33961781]; TAF1C (BioGRID) [PMID 33961781]; TAF1D (BioGRID) [PMID 33961781]; TENT4B (BioGRID) [PMID 33961781]; THAP12 (BioGRID) [PMID 33961781]; TRIM71 (BioGRID) [PMID 33961781]; TTF1 (BioGRID) [PMID 33961781]; TUBA8 (BioGRID) [PMID 33961781]; TUT7 (BioGRID) [PMID 33961781]; U2SURP (BioGRID) [PMID 33961781]; UPF1 (BioGRID) [PMID 33961781].
PURG interacts with UTP23 (BioGRID) [PMID 33961781]; XAB2 (BioGRID) [PMID 33961781]; XRN1 (BioGRID) [PMID 33961781]; YBX1 (BioGRID) [PMID 33961781]; YBX2 (BioGRID) [PMID 33961781]; YBX3 (BioGRID) [PMID 33961781]; YTHDC1 (BioGRID) [PMID 33961781]; YTHDC2 (BioGRID) [PMID 33961781]; YTHDF1 (BioGRID) [PMID 33961781]; ZBTB11 (BioGRID) [PMID 33961781]; ZC3H11A (BioGRID) [PMID 33961781]; ZC3H18 (BioGRID) [PMID 33961781]; ZC3H3 (BioGRID) [PMID 33961781]; ZC3H4 (BioGRID) [PMID 33961781]; ZC3HAV1 (BioGRID) [PMID 33961781]; ZCCHC3 (BioGRID) [PMID 33961781]; ZFC3H1 (BioGRID) [PMID 33961781]; ZFP62 (BioGRID) [PMID 33961781]; ZFR (BioGRID) [PMID 33961781]; ZNF107 (BioGRID) [PMID 33961781]; ZNF142 (BioGRID) [PMID 33961781]; ZNF184 (BioGRID) [PMID 33961781]; ZNF273 (BioGRID) [PMID 33961781]; ZNF28 (BioGRID) [PMID 33961781]; ZNF320 (BioGRID) [PMID 33961781].
PURG interacts with ZNF326 (BioGRID) [PMID 33961781]; ZNF420 (BioGRID) [PMID 33961781]; ZNF445 (BioGRID) [PMID 33961781]; ZNF483 (BioGRID) [PMID 33961781]; ZNF485 (BioGRID) [PMID 33961781]; ZNF492 (BioGRID) [PMID 33961781]; ZNF574 (BioGRID) [PMID 33961781]; ZNF616 (BioGRID) [PMID 33961781]; ZNF668 (BioGRID) [PMID 33961781]; ZNF708 (BioGRID) [PMID 33961781]; ZNF724 (BioGRID) [PMID 33961781]; ZNF732 (BioGRID) [PMID 33961781]; ZNF771 (BioGRID) [PMID 33961781]; ZNF777 (BioGRID) [PMID 33961781]; ZNF791 (BioGRID) [PMID 33961781]; ZNF813 (BioGRID) [PMID 33961781]; ZNF845 (BioGRID) [PMID 33961781]; ZNF91 (BioGRID) [PMID 33961781]; ZNF92 (BioGRID) [PMID 33961781]; ZNFX1 (BioGRID) [PMID 33961781]; ZSCAN25 (BioGRID) [PMID 33961781]; ZWINT (BioGRID) [PMID 24981860].